microRNA set: ZNF384
Species: Homo sapiens
Database: miEAA, NPInter mature

microRNAs (2):
hsa-miR-374a-3p, hsa-miR-93-3p
